Organism: Gallus gallus
Source: Gene Ontology annotations
Aspect: cellular component
Evidence codes: IBA biological aspect of ancestor; IEA electronic annotation; ISS sequence or structural similarity

Genes annotated directly (11):
- ATP2A1 (ATPase, Ca++ transporting, cardiac muscle, fast twitch 1): located in, ISS; IEA
- ATP2A2: located in, IEA; ISS
- ATP2A3: located in, ISS; IEA
- FKBP1A (FK506 binding protein 1A): is active in, IBA
- PLN (phospholamban): located in, ISS; IEA
- RYR2 (ryanodine receptor 2): is active in, IBA | located in, IEA
- RYR3 (ryanodine receptor 3): is active in, IBA | located in, IEA
- SLC30A7 (solute carrier family 30 member 7): located in, ISS
- SRL (sarcalumenin): located in, IEA; ISS
- TMEM38A (transmembrane protein 38A): is active in, IBA; IEA | located in, IEA; ISS
- TMEM38B (transmembrane protein 38B): is active in, IBA

Genes annotated directly: located in, IEA (8):
BBS5, ITPR2, LOC101748756, NOS1, NOS1AP, REEP5, SYNE2, TRDN

Further genes annotated to more specific terms (1):
- JPH1 (junctophilin 1)

GO term: sarcoplasmic reticulum membrane
The lipid bilayer surrounding the sarcoplasmic reticulum.
Identifier: GO:0033017
Parent terms: is a endoplasmic reticulum membrane; is a bounding membrane of organelle; part of sarcoplasmic reticulum
Child terms with annotated genes: junctional sarcoplasmic reticulum membrane (2); ryanodine receptor complex (1); phospholamban complex (1)
